Organism: Homo sapiens
Source: Harmonizome dataset GeneRIF Biological Term Annotations
Set type: biological term
Association: gene-biological term associations from literature-supported statements describing functions of genes
Measurement: association by literature curation

Genes (10):
MYO1C SIRPA GRB2 FYN PICK1 NPHS2 NPHS1 TJP1 KIRREL1 CSK

Set: neph1
